Set: Laryngeal cancer
Species: Homo sapiens
Database: Enrichr library Rare Diseases GeneRIF Gene Lists
Set type: genes associated with a disease
Resource: https://www.ncbi.nlm.nih.gov/gene/about-generif

Genes (136):
ADH1B ADH1C AHR AKT1 ALDH2 ANGPT2 ANXA1 AQP1 AURKA BCL2 BIRC5 BMI1 BRAF BRMS1 BSG CAPN10 CASP3 CCND1 CCR6 CD274 CD44 CD82 CDH1 CDK1 CDK2
CDKN1A CDKN1B CDKN2A CHEK2 CSNK2A1 CTNNB1 CTTN CXCL12 CXCL8 CXCR4 CYP1A1 CYP1B1 CYP2E1 CYP3A4 DNMT1 EGFR ENG EPHX1 ERBB2 ERCC1 ERCC2 ERCC5 ETS1 EZH2 EZR
FN1 FOXM1 FOXP3 FSCN1 GSTM1 GSTM3 GSTP1 GSTT1 H19 HGF HIF1A HMGB1 HMOX1 HOTAIR IGF1R IL10 IL17A IL6 ITGAV LGALS1 LOXL4 MAPK1 MAPK3 MDM2 MGMT
MIR145 MIR195 MIR206 MIR21 MIR221 MIR27A MIR34A MIR375 MKI67 MLH1 MMP1 MMP2 MMP9 MSH2 MTHFR MTOR MYC MYCT1 NAT2 NBN NFKB1 NME1 NOTCH1 NQO1 OGG1
PARK7 PCNA PDCD4 PROM1 PTEN PTGS2 PTK2 RAD51 RB1 RELA RUNX3 S100A4 S100A8 SATB2 SERPINB5 SKP2 SLC2A1 SOCS1 SOD2 SOX2 SPP1 STAT3 TACSTD2 TERT TGFB1
TIMP2 TNF TP53 TWIST1 UGT1A1 VEGFA VEGFC XPC XRCC1 XRCC3 ZFX
